RNA-dependent ATPase activity (GO:0008186)
Caenorhabditis elegans, WormEnrichr library GO Molecular Function 2018

Set type: genes annotated to a Gene Ontology molecular function

Genes (11):
laf-1, smg-2, snrp-200, mtr-4, chl-1, eri-7, skih-2, C08F8.2, drh-3, vbh-1, ddx-15
